GO term: diphosphoinositol pentakisphosphate kinase activity
Species: Caenorhabditis elegans
Database: Gene Ontology annotations
Description: Catalysis of the reaction: ATP + diphospho-1D-myo-inositol-pentakisphosphate = ADP + bis(diphospho)-1D-myo-inositol-tetrakisphosphate. The isomeric configurations of the diphospho-1D-myo-inositol-pentakisphosphate (PP-IP5) and bis(diphospho)-1D-myo-inositol-tetrakisphosphate (bis-PP-IP4) are unknown.
Identifier: GO:0000829
Synonyms: inositol heptakisphosphate kinase activity; PP-IP5 kinase activity
Parent terms: is a phosphotransferase activity, phosphate group as acceptor; is a inositol phosphate kinase activity
Child terms with annotated genes: 5-diphosphoinositol pentakisphosphate 1-kinase activity (1)
Aspect: molecular function
Evidence codes: IEA electronic annotation

Genes annotated directly (1):
- F46F11.1 (Inositol hexakisphosphate and diphosphoinositol-pentakisphosphate kinase): enables, IEA
